# Adams Oliver syndrome

Organism: Homo sapiens
Source: Enrichr library DisGeNET
Set type: genes associated with a disease
Resource: https://www.disgenet.org

Genes (12):
- ALX4 (ALX homeobox 4)
- ARHGAP31 (Rho GTPase activating protein 31)
- CDC42 (cell division cycle 42)
- DLL4 (delta like canonical Notch ligand 4)
- DOCK6 (dedicator of cytokinesis 6)
- EGF (epidermal growth factor)
- EOGT (EGF domain specific O-linked N-acetylglucosamine transferase)
- HES1 (hes family bHLH transcription factor 1)
- NOTCH1 (notch receptor 1)
- RAC1 (Rac family small GTPase 1)
- RBPJ (recombination signal binding protein for immunoglobulin kappa J region)
- SMAD3 (SMAD family member 3)
